Organism: Homo sapiens
Source: MSigDB 2026.2.Hs, GO biological process

Members (296):
A2M, ACOD1, ADM, AIRE, ALOX5, ANG, APP, AZU1, B2M, BCL2, BLNK, BPI, BPIFA1, BST1, C1QA, C1QB, C1QBP, C1QC, C1R, C1S, C2, C3, C4A, C4B, C4BPA,
C4BPB, C5, C6, C7, C8A, C8B, C8G, C9, CALCA, CAMP, CCL1, CCL11, CCL13, CCL14, CCL15, CCL16, CCL17, CCL18, CCL19, CCL2, CCL20, CCL21, CCL22, CCL23, CCL24,
CCL25, CCL26, CCL27, CCL28, CCL3, CCL3L3, CCL4, CCL4L2, CCL5, CCL7, CCL8, CCR6, CCR7, CD28, CD46, CD55, CD59, CD5L, CD81, CD83, CFB, CFD, CFH, CFHR1, CFHR2,
CFHR3, CFHR4, CFHR5, CFI, CFP, CLU, COLEC10, COLEC11, CR1, CR1L, CR2, CST9, CST9L, CST9LP1, CTSG, CX3CL1, CXCL1, CXCL10, CXCL11, CXCL12, CXCL13, CXCL14, CXCL2, CXCL3, CXCL5,
CXCL6, CXCL8, CXCL9, DAO, DCD, DEFA1, DEFA1B, DEFA3, DEFA4, DEFA5, DEFA6, DEFB1, DEFB103A, DEFB103B, DEFB118, DEFB126, DEFB127, DEFB130A, DEFB131A, DEFB4A, DMBT1, EBI3, ELANE, F2, F2RL1,
FAM3A, FAU, FCGR2B, FCMR, FCN1, FCN2, FCN3, FGA, FGB, FOXJ1, GALP, GAPDH, GATA6, GNLY, GPI, GPR183, GZMK, H2BC10, H2BC11, H2BC12, H2BC12L, H2BC13, H2BC14, H2BC15, H2BC17,
H2BC18, H2BC19P, H2BC21, H2BC26, H2BC3, H2BC4, H2BC5, H2BC6, H2BC7, H2BC8, H2BC9, HAMP, HLA-A, HLA-DQB1, HLA-DRB1, HLA-E, HMGN2, HRG, HTN1, HTN3, IFNA10, IFNA14, IFNA16, IFNA17, IFNA2,
IFNA21, IFNA4, IFNA5, IFNA6, IFNA7, IFNA8, IFNB1, IFNE, IFNG, IFNK, IFNW1, IGHA1, IGHA2, IGHD, IGHE, IGHG1, IGHG2, IGHG3, IGHG4, IGHM, IGKV3-20, IL17A, IL17F, IL1B, IL36RN,
IL6, IL7, JCHAIN, KLK3, KLK5, KLK7, KNG1, KRT1, KRT6A, LEAP2, LGALS3, LPO, LTF, LYZ, MASP1, MASP2, MBL2, MEF2C, MIR520B, MIR520E, MS4A1, MUC7, NPPB, NPY, NTS,
PDCD1, PF4, PF4V1, PGC, PGLYRP1, PGLYRP3, PGLYRP4, PHB1, PI3, PLA2G1B, PLA2G6, POMC, POU2AF1, POU2F2, PPBP, PRSS2, PRSS3, PRTN3, PSMB10, RARRES2, REG1A, REG1B, REG3A, REG3G, RNASE3,
RNASE4, RNASE6, RNASE7, RPL30, RPL39, RPS19, S100A12, S100A7, S100A9, SEMG1, SEMG2, SERPING1, SLC11A1, SLPI, SPAG11B, SPINK5, SPNS2, SPRR2A, STATH, SUSD4, TAC1, TF, TFE3, TFEB, TNFRSF21,
TOR2A, TRAF3IP2, TREM1, TREM2, TSLP, VIP, VSIG4, WFDC10A, WFDC10B, WFDC11, WFDC12, WFDC13, WFDC2, WFDC3, WFDC5, WFDC9, XCL1, XCL2, YTHDF2, ZP3, ZP4

Gene set: GOBP_HUMORAL_IMMUNE_RESPONSE
humoral immune response
Exact source: GO:0006959
